Organism: Homo sapiens
Source: Blood transcription modules (Li and others, 2014)

Genes (19):
ACSL1, CD4, CYP4F2, CYP4F3, DHCR24, DIPK1B, ELOVL4, LPCAT2, MARCHF1, MGST1, SCD, SGK1, SORT1, TBXAS1, TLR7, TLR8, TMED6, UNC93B1, WFS1

Module: endoplasmic reticulum (M37.2)
